Organism: Mus musculus
Source: miEAA, GO Annotations indirect mature

microRNAs (8):
- mmu-miR-10a-5p
- mmu-miR-10b-5p
- mmu-miR-124-3p
- mmu-miR-290a-5p
- mmu-miR-292a-5p
- mmu-miR-339-5p
- mmu-miR-541-5p
- mmu-miR-706

microRNA set: positive regulation of viral process (GO:0048524)
